Gene list: leukaemias
Species: Homo sapiens
Database: Harmonizome dataset GeneRIF Biological Term Annotations
Set type: biological term
Association: gene-biological term associations from literature-supported statements describing functions of genes
Measurement: association by literature curation

Genes (16):
NOTCH1 SOCS1 IGH BCL2 FLT3 AKT1 KMT2A MIR424 CBL TRIB2 TNNT2 DPP4 MYC NR0B2 MNX1 PTTG1
